Organism: Homo sapiens
Source: Enrichr library Rare Diseases AutoRIF ARCHS4 Predictions
Set type: genes associated with a disease
Resource: https://amp.pharm.mssm.edu/geneshot/

Genes (200):
MOB3C, SBNO2, PLCB2, TYROBP, GRK2, NCF2, ADA2, LILRB4, TOM1, APOL3, SLC15A3, HCLS1, GPR132, SUN2, FGR, LILRB3, ADORA2A, LITAF, PPP1R18, APOBR, VASP, DOCK2, SQOR, EFHD2, SECTM1,
NCF1, SIRPA, ADCY7, CTSH, AQP9, HELZ2, TLR8, GRN, C5AR1, RELT, STK40, RIN3, LAPTM5, CYBB, TCIRG1, CCR5, IRF1, ARRB2, WIPF1, SIGLEC1, NFKBIE, IFI30, AP5B1, BCL3, MGAT1,
CD4, CYTH1, NCF1C, PARP10, LYN, CEBPB, PPM1M, GRAMD1A, TYMP, AOAH, NFKB2, STAT6, HLA-A, PSAP, PARP12, PLEKHO1, UNC93B1, IL6R, CD40, OAS1, LILRB1, NLRC5, ADAM8, PTAFR, SIGLEC9,
TMEM127, ARHGAP4, WAS, NADK, TBXAS1, ELL, NCF1B, ITGAX, ARHGAP27, GPR84, THEMIS2, FCGRT, ELF4, CTDSP1, SLC43A2, MYD88, CD53, EHD1, PLEKHO2, LAP3, LCP1, TAP1, RASSF5, IRF9, CTSZ,
OGFR, MX2, C1QC, HLA-B, STXBP2, RNF19B, AMPD3, GPSM3, IL10RA, CD274, PFKFB3, LCP2, ARHGEF2, ZC3H12A, DHX58, ADGRE2, TLR2, PARP14, GMIP, CCR1, PRKCD, CD14, OSCAR, ADGRE5, LILRB2,
PILRA, TICAM1, PLAUR, PIK3AP1, FURIN, TEP1, TNFRSF14, FERMT3, SPI1, TNFRSF1B, GAK, NOD2, HLA-DRB1, CORO1A, RHOG, IL4R, MYO9B, TYK2, STAT5A, TRIM25, IRF7, CSF2RB, LGALS9, CYTH4, CYBA,
MYO1G, CD68, PIM3, RELB, ACSL1, TGFB1, LSP1, TNIP1, NPL, STX11, ARHGAP45, HCK, ARHGEF1, PTK2B, TFEB, KLF13, EMILIN2, ARHGAP30, CTSS, NCKAP1L, CSK, C3AR1, OAS2, ISY1-RAB43, EHBP1L1,
GBP2, IFNGR2, MAN2B1, ICAM1, SH3BP1, GNAI2, TRAF1, NFKB1, IRF5, ARAP1, FMNL1, RPS6KA1, PIK3CD, CSF1R, MAPKAPK2, PIK3R5, HLA-E, SLAMF7, RAPGEF1, NINJ1, PTPN6, VAV1, SMAP2, TNFAIP2, MPEG1

Set: Congenital varicella syndrome
